phosphoenolpyruvate transmembrane transport
Arabidopsis thaliana, Gene Ontology annotations

The directed movement of phosphoenolpytuvate across a membrane.

Identifier: GO:0089722
Parent terms: is a phosphoenolpyruvate transport; is a carboxylic acid transmembrane transport
Aspect: biological process
Evidence codes: IEA electronic annotation

Genes annotated directly (2):
- CUE1 (Glucose-6-phosphate/phosphate translocator-like protein): involved in, IEA
- PPT2 (phosphoenolpyruvate (pep)/phosphate translocator 2): involved in, IEA
